Organism: Mus musculus
Source: Gene Ontology annotations (part 2 of 2)
Aspect: molecular function
Evidence codes: IBA biological aspect of ancestor; IDA direct assay; IEA electronic annotation; IMP mutant phenotype; ISA sequence alignment; ISO sequence orthology; ISS sequence or structural similarity; TAS traceable author statement

Genes annotated directly, continued:
- Or52b3: enables, IEA; IBA; ISA PMID:14611657
- Or52b4: enables, IEA; IBA; ISA PMID:14611657
- Or52d1: enables, IEA; IBA; ISA PMID:14611657
- Or52d13: enables, IEA; IBA; ISA PMID:14611657
- Or52d3: enables, IEA; IBA; ISA PMID:14611657
- Or52e15: enables, IEA; IBA; ISA PMID:14611657
- Or52e18: enables, IEA; IBA; ISA PMID:14611657
- Or52e19b: enables, IEA; IBA; ISA PMID:14611657
- Or52e2: enables, IEA; IBA; ISA PMID:14611657
- Or52e3: enables, IEA; IBA; ISA PMID:14611657
- Or52e4: enables, IEA; IBA; ISA PMID:14611657
- Or52e5: enables, IEA; IBA; ISA PMID:14611657
- Or52e7: enables, IEA; IBA; ISA PMID:14611657
- Or52e8: enables, IEA; IBA; ISA PMID:14611657
- Or52e8b: enables, IEA; IBA; ISA PMID:14611657
- Or52h1: enables, IEA; IBA; ISA PMID:14611657
- Or52h2: enables, IEA; IBA; ISA PMID:14611657
- Or52h7: enables, IEA; ISA PMID:14611657
- Or52h9: enables, IEA; IBA; ISA PMID:14611657
- Or52i2: enables, IEA; IBA; ISA PMID:14611657
- Or52j3: enables, IEA; IBA; ISA PMID:14611657
- Or52k2: enables, IEA; IBA; ISA PMID:14611657
- Or52l1: enables, IEA; ISA PMID:14611657
- Or52m1: enables, IEA; IBA; ISA PMID:14611657
- Or52m2: enables, IEA; IBA; ISA PMID:14611657
- Or52n2: enables, IEA; IBA; ISA PMID:14611657
- Or52n20: enables, IEA; IBA; ISA PMID:14611657
- Or52n2b: enables, IEA; IBA; ISA PMID:14611657
- Or52n2c: enables, IEA; IBA; ISA PMID:14611657
- Or52n3: enables, IEA; IBA; ISA PMID:14611657
- Or52n4: enables, IEA; IBA; ISA PMID:14611657
- Or52n4b: enables, IEA; ISA PMID:14611657
- Or52n5: enables, IEA; IBA; ISA PMID:14611657
- Or52p1: enables, IEA; IBA; ISA PMID:14611657
- Or52p2: enables, IEA; IBA; ISA PMID:14611657
- Or52r1: enables, IEA; IBA; ISA PMID:14611657
- Or52r1b: enables, IEA; IBA; ISA PMID:14611657
- Or52r1c: enables, IEA; IBA; ISA PMID:14611657
- Or52s1: enables, IEA; ISA PMID:14611657
- Or52s19: enables, IEA; ISA PMID:14611657
- Or52s1b: enables, IEA; IBA; ISA PMID:14611657
- Or52s6: enables, IEA; IBA; ISA PMID:14611657
- Or52u1: enables, IEA; ISA PMID:14611657
- Or52w1: enables, IEA; IBA; ISA PMID:14611657
- Or52x1: enables, IEA; IBA; ISA PMID:14611657
- Or52z1: enables, IEA; IBA; ISA PMID:14611657
- Or52z12: enables, IEA; IBA; ISA PMID:14611657
- Or52z13: enables, IEA; IBA; ISA PMID:14611657
- Or52z14: enables, IEA; IBA; ISA PMID:14611657
- Or55b10: enables, IEA; IBA; ISA PMID:14611657
- Or55b3: enables, IEA; IBA; ISA PMID:14611657
- Or55b4: enables, IEA; IBA; ISA PMID:14611657
- Or56a3: enables, IEA; IBA; ISA PMID:14611657
- Or56a3b: enables, IEA; ISA PMID:14611657
- Or56a4: enables, IEA; IBA; ISA PMID:14611657
- Or56a5: enables, IEA; ISA PMID:14611657
- Or56b1: enables, IEA; IBA; ISA PMID:14611657
- Or56b1b: enables, IEA; IBA; ISA PMID:14611657
- Or56b2: enables, IEA; IBA; ISA PMID:14611657
- Or56b34: enables, IEA; IBA; ISA PMID:14611657
- Or56b35: enables, IEA; IBA; ISA PMID:14611657
- Or5a1: enables, TAS PMID:9733924; IEA; IBA; ISA PMID:14611657
- Or5a3: enables, IEA; IBA; ISA PMID:14611657
- Or5ac15: enables, IEA; IBA; ISA PMID:14611657
- Or5ac16: enables, IEA; IBA; ISA PMID:14611657
- Or5ac17: enables, IEA; IBA; ISA PMID:14611657
- Or5ac19: enables, IEA; IBA; ISA PMID:14611657
- Or5ac20: enables, IEA; IBA; ISA PMID:14611657
- Or5ac21: enables, IEA; IBA; ISA PMID:14611657
- Or5ac22: enables, IEA; IBA; ISA PMID:14611657
- Or5ac23: enables, IEA; IBA; ISA PMID:14611657
- Or5ac24: enables, IEA; IBA; ISA PMID:14611657
- Or5ac25: enables, IEA; IBA; ISA PMID:14611657
- Or5ae1: enables, IEA; IBA; ISA PMID:14611657
- Or5ae2: enables, IEA; IBA; ISA PMID:14611657
- Or5af1: enables, IEA; IBA; ISA PMID:14611657
- Or5af2: enables, IEA; IBA; ISA PMID:14611657
- Or5ak20: enables, IEA; IBA; ISA PMID:14611657
- Or5ak22: enables, IEA; IBA; ISA PMID:14611657
- Or5ak23: enables, IEA; IBA; ISA PMID:14611657
- Or5ak24: enables, IEA; IBA; ISA PMID:14611657
- Or5ak25: enables, IEA; IBA; ISO PMID:14611657
- Or5ak4: enables, IEA; IBA; ISA PMID:14611657
- Or5al1: enables, IEA; IBA; ISA PMID:14611657
- Or5al5: enables, IEA; IBA; ISA PMID:14611657
- Or5al6: enables, IEA; IBA; ISA PMID:14611657
- Or5al7: enables, IEA; IBA; ISA PMID:14611657
- Or5an1: enables, IEA; IBA; ISA PMID:14611657
- Or5an10: enables, IEA; ISA PMID:14611657
- Or5an11: enables, IDA PMID:25411495; IEA; IBA; ISA PMID:14611657
- Or5an1b: enables, IEA; IBA; ISA PMID:14611657
- Or5an1c: enables, IEA; IBA; ISA PMID:14611657
- Or5an6: enables, IDA PMID:25411495; IMP PMID:27098692; IMP PMID:30038239; IEA; 2 more
- Or5an9: enables, IEA; IBA; ISA PMID:14611657
- Or5ap2: enables, IEA; IBA; ISA PMID:14611657
- Or5aq1: enables, IEA; IBA; ISA PMID:14611657
- Or5aq1b: enables, IEA; IBA; ISA PMID:14611657
- Or5aq6: enables, IEA; IBA; ISA PMID:14611657
- Or5aq7: enables, IEA; IBA; ISA PMID:14611657
- Or5ar1: enables, IMP PMID:29659735; IEA; IBA; ISA PMID:14611657
- Or5as1: enables, IEA; IBA; ISA PMID:14611657
- Or5au1: enables, IEA; ISA PMID:14611657
- Or5b101: enables, IEA; IBA; ISA PMID:14611657
- Or5b102: enables, IEA; IBA; ISA PMID:14611657
- Or5b104: enables, IEA; IBA; ISA PMID:14611657
- Or5b105: enables, IEA; IBA; ISA PMID:14611657
- Or5b106: enables, IEA; IBA; ISA PMID:14611657
- Or5b107: enables, IEA; IBA; ISA PMID:14611657
- Or5b108: enables, IEA; IBA; ISA PMID:14611657
- Or5b109: enables, IEA; IBA; ISA PMID:14611657
- Or5b111: enables, IEA; IBA; ISA PMID:14611657
- Or5b112: enables, IEA; IBA; ISA PMID:14611657
- Or5b113: enables, IEA; IBA; ISA PMID:14611657
- Or5b116: enables, IEA; IBA; ISA PMID:14611657
- Or5b117: enables, IEA; IBA; ISA PMID:14611657
- Or5b118: enables, IEA; IBA; ISA PMID:14611657
- Or5b119: enables, IEA; IBA; ISA PMID:14611657
- Or5b12: enables, IEA; IBA; ISA PMID:14611657
- Or5b120: enables, IEA; IBA; ISA PMID:14611657
- Or5b121: enables, IEA; ISA PMID:14611657
- Or5b122: enables, IEA; IBA; ISA PMID:14611657
- Or5b123: enables, IEA; IBA; ISA PMID:14611657
- Or5b124: enables, IEA; IBA; ISA PMID:14611657
- Or5b12b: enables, IEA; IBA; ISA PMID:14611657
- Or5b21: enables, IEA; IBA; ISA PMID:14611657
- Or5b24: enables, IEA; IBA; ISA PMID:14611657
- Or5b3: enables, IEA; IBA; ISA PMID:14611657
- Or5b94: enables, IEA; ISA PMID:14611657
- Or5b95: enables, IEA; IBA; ISA PMID:14611657
- Or5b96: enables, IEA; IBA; ISA PMID:14611657
- Or5b97: enables, IEA; IBA; ISA PMID:14611657
- Or5b98: enables, IEA; IBA; ISA PMID:14611657
- Or5b99: enables, IEA; IBA; ISA PMID:14611657
- Or5bb10: enables, IEA; IBA; ISA PMID:14611657
- Or5be3: enables, IEA; IBA; ISA PMID:14611657
- Or5bh3: enables, IEA; IBA; ISA PMID:14611657
- Or5bw2: enables, IEA; IBA; ISA PMID:14611657
- Or5c1: enables, IEA; IBA; ISA PMID:14611657
- Or5d14: enables, IEA; IBA; ISA PMID:14611657
- Or5d16: enables, IEA; IBA; ISA PMID:14611657
- Or5d18: enables, IDA PMID:11487625; IEA; ISA PMID:14611657
- Or5d3: enables, IEA; IBA; ISA PMID:14611657
- Or5d35: enables, IEA; IBA; ISA PMID:14611657
- Or5d36: enables, IEA; IBA; ISA PMID:14611657
- Or5d37: enables, IEA; IBA; ISA PMID:14611657
- Or5d38: enables, IEA; IBA; ISA PMID:14611657
- Or5d39: enables, IEA; IBA; ISA PMID:14611657
- Or5d40: enables, IEA; IBA; ISA PMID:14611657
- Or5d41: enables, IEA; IBA; ISA PMID:14611657
- Or5d43: enables, IEA; IBA; ISA PMID:14611657
- Or5d44: enables, IEA; IBA; ISA PMID:14611657
- Or5d45: enables, IEA; IBA; ISA PMID:14611657
- Or5d46: enables, IEA; IBA; ISA PMID:14611657
- Or5d47: enables, IDA PMID:11487625; IEA; IBA; ISA PMID:14611657
- Or5e1: enables, IEA; ISA PMID:14611657
- Or5g23: enables, IEA; IBA; ISA PMID:14611657
- Or5g25: enables, IEA; IBA; ISA PMID:14611657
- Or5g26: enables, IEA; IBA; ISA PMID:14611657
- Or5g27: enables, IEA; IBA; ISA PMID:14611657
- Or5g29: enables, IEA; IBA; ISA PMID:14611657
- Or5g9: enables, IEA; IBA; ISA PMID:14611657
- Or5h17: enables, IEA; IBA; ISA PMID:14611657
- Or5h18: enables, IEA; IBA; ISA PMID:14611657
- Or5h19: enables, IEA; IBA; ISA PMID:14611657
- Or5h22: enables, IEA; IBA; ISA PMID:14611657
- Or5h23: enables, IEA; IBA; ISA PMID:14611657
- Or5h25: enables, IEA; IBA; ISA PMID:14611657
- Or5h26: enables, IEA; IBA; ISA PMID:14611657
- Or5i1: enables, IEA; IBA; ISO PMID:14611657
- Or5j1: enables, IEA; IBA; ISA PMID:14611657
- Or5j3: enables, IEA; IBA; ISO PMID:14611657
- Or5k1: enables, IEA; IBA; ISA PMID:14611657
- Or5k14: enables, IEA; IBA; ISA PMID:14611657
- Or5k15: enables, IEA; IBA; ISA PMID:14611657
- Or5k16: enables, IEA; IBA; ISA PMID:14611657
- Or5k17: enables, IEA; IBA; ISA PMID:14611657
- Or5k1b: enables, IEA; IBA; ISA PMID:14611657
- Or5k3: enables, IEA; IBA; ISA PMID:14611657
- Or5l13: enables, IEA; IBA; ISA PMID:14611657
- Or5l14: enables, IEA; IBA; ISA PMID:14611657
- Or5m10: enables, IEA; IBA; ISA PMID:14611657
- Or5m10b: enables, IEA; IBA; ISA PMID:14611657
- Or5m11b: enables, IEA; IBA; ISA PMID:14611657
- Or5m12: enables, IEA; IBA; ISA PMID:14611657
- Or5m13b: enables, IEA; IBA; ISA PMID:14611657
- Or5m3: enables, IEA; IBA; ISA PMID:14611657
- Or5m3b: enables, IEA; IBA; ISA PMID:14611657
- Or5m5: enables, IEA; IBA; ISA PMID:14611657
- Or5m8: enables, IEA; IBA; ISA PMID:14611657
- Or5m9: enables, IEA; IBA; ISA PMID:14611657
- Or5m9b: enables, IEA; IBA; ISA PMID:14611657
- Or5o1: enables, IEA; ISA PMID:14611657
- Or5p1: enables, IEA; IBA; ISA PMID:14611657
- Or5p4: enables, IEA; IBA; ISA PMID:14611657
- Or5p5: enables, IEA; IBA; ISA PMID:14611657
- Or5p50: enables, IEA; IBA; ISA PMID:14611657
- Or5p51: enables, IEA; IBA; ISA PMID:14611657
- Or5p52: enables, IEA; IBA; ISA PMID:14611657
- Or5p53: enables, IEA; IBA; ISA PMID:14611657
- Or5p54: enables, IEA; IBA; ISA PMID:14611657
- Or5p55: enables, IEA; IBA; ISA PMID:14611657
- Or5p56: enables, IEA; IBA; ISA PMID:14611657
- Or5p57: enables, IEA; IBA; ISA PMID:14611657
- Or5p58: enables, IEA; IBA; ISA PMID:14611657
- Or5p59: enables, IEA; IBA; ISA PMID:14611657
- Or5p6: enables, IEA; IBA; ISA PMID:14611657
- Or5p60: enables, IEA; IBA; ISA PMID:14611657
- Or5p61: enables, IEA; IBA; ISA PMID:14611657
- Or5p62: enables, IEA; IBA; ISA PMID:14611657
- Or5p63: enables, IEA; IBA; ISA PMID:14611657
- Or5p64: enables, IEA; IBA; ISA PMID:14611657
- Or5p66: enables, IEA; IBA; ISA PMID:14611657
- Or5p67: enables, IEA; IBA; ISA PMID:14611657
- Or5p68: enables, IEA; IBA; ISA PMID:14611657
- Or5p69: enables, IEA; IBA; ISA PMID:14611657
- Or5p70: enables, IEA; IBA; ISA PMID:14611657
- Or5p72: enables, IEA; IBA; ISA PMID:14611657
- Or5p73: enables, IEA; IBA; ISA PMID:14611657
- Or5p76: enables, IEA; IBA; ISA PMID:14611657
- Or5p78: enables, IEA; IBA; ISA PMID:14611657
- Or5p79: enables, IEA; IBA; ISA PMID:14611657
- Or5p80: enables, IEA; IBA; ISA PMID:14611657
- Or5p81: enables, IEA; IBA; ISA PMID:14611657
- Or5t15: enables, IEA; IBA; ISA PMID:14611657
- Or5t16: enables, IEA; IBA; ISA PMID:14611657
- Or5t17: enables, IEA; IBA; ISA PMID:14611657
- Or5t18: enables, IEA; IBA; ISA PMID:14611657
- Or5t5: enables, IEA; IBA; ISA PMID:14611657
- Or5t7: enables, IEA; IBA; ISA PMID:14611657
- Or5t9: enables, IEA; IBA; ISA PMID:14611657
- Or5v1: enables, IEA; ISO PMID:14611657
- Or5v1b: enables, IEA; IBA; ISO PMID:14611657
- Or5w1: enables, IEA; IBA; ISA PMID:14611657
- Or5w10: enables, IEA; IBA; ISA PMID:14611657
- Or5w11: enables, IEA; IBA; ISA PMID:14611657
- Or5w12: enables, IEA; IBA; ISA PMID:14611657
- Or5w13: enables, IEA; ISA PMID:14611657
- Or5w14: enables, IEA; IBA; ISA PMID:14611657
- Or5w15: enables, IEA; IBA; ISA PMID:14611657
- Or5w16: enables, IEA; IBA; ISA PMID:14611657
- Or5w17: enables, IEA; IBA; ISA PMID:14611657
- Or5w18: enables, IEA; IBA; ISA PMID:14611657
- Or5w19: enables, IEA; IBA; ISA PMID:14611657
- Or5w1b: enables, IEA; IBA; ISA PMID:14611657
- Or5w20: enables, IEA; IBA; ISA PMID:14611657
- Or5w22: enables, IEA; IBA; ISA PMID:14611657
- Or5w8: enables, IEA; IBA; ISA PMID:14611657
- Or6a2: enables, IEA; IBA; ISO; ISA PMID:14611657
- Or6aa1: enables, IEA; IBA; ISA PMID:14611657
- Or6ae1: enables, IEA; IBA; ISA PMID:14611657
- Or6b1: enables, IEA; IBA; ISA PMID:14611657
- Or6b13: enables, IEA; IBA; ISA PMID:14611657
- Or6b2: enables, IEA; IBA; ISA PMID:14611657
- Or6b2b: enables, IEA; IBA; ISA PMID:14611657
- Or6b3: enables, IEA; IBA; ISA PMID:14611657
- Or6b6: enables, IEA; IBA; ISA PMID:14611657
- Or6b9: enables, IEA; IBA; ISA PMID:14611657
- Or6c1: enables, IEA; IBA; ISA PMID:14611657
- Or6c1b: enables, IEA; IBA; ISA PMID:14611657
- Or6c2: enables, IEA; IBA; ISA PMID:14611657
- Or6c201: enables, IEA; IBA; ISA PMID:14611657
- Or6c202: enables, IEA; IBA; ISA PMID:14611657
- Or6c203: enables, IEA; IBA; ISA PMID:14611657
- Or6c205: enables, IEA; IBA; ISA PMID:14611657
- Or6c206: enables, IEA; IBA; ISA PMID:14611657
- Or6c207: enables, IEA; IBA; ISA PMID:14611657
- Or6c208: enables, IEA; IBA; ISA PMID:14611657
- Or6c209: enables, IEA; IBA; ISA PMID:14611657
- Or6c210: enables, IEA; IBA; ISA PMID:14611657
- Or6c211: enables, IEA; IBA; ISA PMID:14611657
- Or6c212: enables, IEA; IBA; ISA PMID:14611657
- Or6c213: enables, IEA; IBA; ISA PMID:14611657
- Or6c214: enables, IEA; IBA; ISA PMID:14611657
- Or6c215: enables, IEA; IBA; ISA PMID:14611657
- Or6c216: enables, IEA; IBA; ISA PMID:14611657
- Or6c217: enables, IEA; ISA PMID:14611657
- Or6c219: enables, IEA; IBA; ISA PMID:14611657
- Or6c2b: enables, IEA; IBA; ISA PMID:14611657
- Or6c3: enables, IEA; IBA; ISA PMID:14611657
- Or6c33: enables, IEA; IBA; ISA PMID:14611657
- Or6c35: enables, IEA; IBA; ISA PMID:14611657
- Or6c38: enables, IEA; IBA; ISA PMID:14611657
- Or6c3b: enables, IEA; IBA; ISA PMID:14611657
- Or6c5: enables, IEA; IBA; ISA PMID:14611657
- Or6c5c: enables, IEA; IBA; ISA PMID:14611657
- Or6c6: enables, IEA; IBA; ISA PMID:14611657
- Or6c65: enables, IEA; IBA; ISA PMID:14611657
- Or6c66: enables, IEA; IBA; ISA PMID:14611657
- Or6c66b: enables, IEA; IBA; ISA PMID:14611657
- Or6c68: enables, IEA; IBA; ISA PMID:14611657
- Or6c69: enables, IEA; IBA; ISA PMID:14611657
- Or6c69b: enables, IEA; IBA; ISA PMID:14611657
- Or6c69c: enables, IEA; IBA; ISA PMID:14611657
- Or6c6c: enables, IEA; IBA; ISA PMID:14611657
- Or6c70: enables, IEA; IBA; ISA PMID:14611657
- Or6c74: enables, IEA; IBA; ISA PMID:14611657
- Or6c75: enables, IEA; IBA; ISA PMID:14611657
- Or6c76: enables, IEA; IBA; ISA PMID:14611657
- Or6c76b: enables, IEA; IBA; ISA PMID:14611657
- Or6c8: enables, IEA; IBA; ISA PMID:14611657
- Or6c88: enables, IEA; IBA; ISA PMID:14611657
- Or6c8b: enables, IEA; IBA; ISA PMID:14611657
- Or6d12: enables, IEA; IBA; ISA PMID:14611657
- Or6d13: enables, IEA; IBA; ISA PMID:14611657
- Or6d14: enables, IEA; IBA; ISA PMID:14611657
- Or6d15: enables, IEA; IBA; ISA PMID:14611657
- Or6e1: enables, IDA (has input citronellal) PMID:9875846; IEA; IBA; ISA PMID:14611657
- Or6f1: enables, IEA; IBA; ISA PMID:14611657
- Or6f2: enables, IEA; IBA; ISO PMID:14611657
- Or6k14: enables, IEA; IBA; ISA PMID:14611657
- Or6k2: enables, IEA; IBA; ISA PMID:14611657
- Or6k4: enables, IEA; IBA; ISA PMID:14611657
- Or6k6: enables, IEA; IBA; ISA PMID:14611657
- Or6n1: enables, IEA; IBA; ISA PMID:14611657
- Or6n2: enables, IEA; IBA; ISA PMID:14611657
- Or6p1: enables, IEA; IBA; ISA PMID:14611657
- Or6s1: enables, IEA; IBA; ISA PMID:14611657
- Or6x1: enables, IEA; IBA; ISA PMID:14611657
- Or6y1: enables, IEA; IBA; ISA PMID:14611657
- Or6z1: enables, IEA; ISA PMID:14611657
- Or6z3: enables, IEA; ISA PMID:14611657
- Or6z5: enables, IEA; ISA PMID:14611657
- Or6z6: enables, IEA; ISA PMID:14611657
- Or6z7: enables, IEA; ISA PMID:14611657
- Or7a35: enables, IEA; IBA; ISA PMID:14611657
- Or7a36: enables, IEA; IBA; ISA PMID:14611657
- Or7a37: enables, IEA; IBA; ISA PMID:14611657
- Or7a38: enables, IEA; IBA; ISA PMID:14611657
- Or7a40: enables, IEA; IBA; ISA PMID:14611657
- Or7a41: enables, IEA; IBA; ISA PMID:14611657
- Or7c19: enables, IEA; IBA; ISA PMID:14611657
- Or7c70: enables, IEA; IBA; ISA PMID:14611657
- Or7d10: enables, TAS PMID:9733924; IEA; IBA; ISA PMID:14611657
- Or7d11: enables, IEA; IBA; ISA PMID:14611657
- Or7d9: enables, IEA; IBA; ISA PMID:14611657
- Or7e165: enables, IEA; IBA; ISA PMID:14611657
- Or7e166: enables, IEA; IBA; ISA PMID:14611657
- Or7e168: enables, IEA; IBA; ISA PMID:14611657
- Or7e169: enables, IEA; IBA; ISA PMID:14611657
- Or7e170: enables, IEA; IBA; ISA PMID:14611657
- Or7e173: enables, IEA; IBA; ISA PMID:14611657
- Or7e174: enables, IEA; IBA; ISA PMID:14611657
- Or7e175: enables, IEA; IBA; ISA PMID:14611657
- Or7e176: enables, IEA; IBA; ISA PMID:14611657
- Or7e177: enables, IEA; IBA; ISA PMID:14611657
- Or7e178: enables, IEA; IBA; ISA PMID:14611657
- Or7g12: enables, IEA; IBA; ISA PMID:14611657
- Or7g16: enables, IEA; IBA; ISA PMID:14611657
- Or7g17: enables, IEA; IBA; ISA PMID:14611657
- Or7g18: enables, IEA; IBA; ISA PMID:14611657
- Or7g19: enables, IEA; IBA; ISA PMID:14611657
- Or7g20: enables, IEA; IBA; ISA PMID:14611657
- Or7g21: enables, IEA; IBA; ISA PMID:14611657
- Or7g22: enables, IEA; IBA; ISA PMID:14611657
- Or7g25: enables, IEA; IBA; ISA PMID:14611657
- Or7g26: enables, IEA; IBA; ISA PMID:14611657
- Or7g27: enables, IEA; IBA; ISA PMID:14611657
- Or7g28: enables, IEA; IBA; ISA PMID:14611657
- Or7g29: enables, IEA; IBA; ISA PMID:14611657
- Or7g30: enables, IEA; IBA; ISA PMID:14611657
- Or7g31: enables, IEA; IBA; ISA PMID:14611657
- Or7g32: enables, IEA; IBA; ISA PMID:14611657
- Or7g33: enables, IEA; IBA; ISA PMID:14611657
- Or7g34: enables, IEA; IBA; ISA PMID:14611657
- Or7g35: enables, IEA; IBA; ISA PMID:14611657
- Or7h8: enables, IEA; IBA; ISA PMID:14611657
- Or8a1b: enables, IEA; IBA; ISA PMID:14611657
- Or8b1: enables, IEA; IBA; ISA PMID:14611657
- Or8b101: enables, IEA; IBA; ISA PMID:14611657
- Or8b12: enables, IEA; IBA; ISA PMID:14611657
- Or8b12b: enables, IEA; IBA; ISA PMID:14611657
- Or8b12c: enables, IEA; IBA; ISA PMID:14611657
- Or8b12i: enables, IEA; IBA; ISA PMID:14611657
- Or8b1b: enables, IEA; IBA; ISA PMID:14611657
- Or8b1c: enables, IEA; IBA; ISA PMID:14611657
- Or8b3: enables, IEA; IBA; ISA PMID:14611657
- Or8b35: enables, IEA; IBA; ISA PMID:14611657
- Or8b36: enables, IEA; IBA; ISA PMID:14611657
- Or8b37: enables, IEA; IBA; ISA PMID:14611657
- Or8b38: enables, IEA; IBA; ISA PMID:14611657
- Or8b39: enables, IEA; IBA; ISA PMID:14611657
- Or8b3b: enables, IEA; IBA; ISA PMID:14611657
- Or8b4: enables, IEA; IBA; ISA PMID:14611657
- Or8b40: enables, IEA; IBA; ISA PMID:14611657
- Or8b41: enables, IEA; IBA; ISA PMID:14611657
- Or8b42: enables, IEA; IBA; ISA PMID:14611657
- Or8b43: enables, IEA; IBA; ISA PMID:14611657
- Or8b44: enables, IEA; IBA; ISA PMID:14611657
- Or8b46: enables, IEA; IBA; ISA PMID:14611657
- Or8b48: enables, IEA; IBA; ISA PMID:14611657
- Or8b49: enables, IEA; IBA; ISA PMID:14611657
- Or8b50: enables, IEA; IBA; ISA PMID:14611657
- Or8b51: enables, IEA; IBA; ISA PMID:14611657
- Or8b52: enables, IEA; IBA; ISA PMID:14611657
- Or8b53: enables, IEA; IBA; ISA PMID:14611657
- Or8b54: enables, IEA; IBA; ISA PMID:14611657
- Or8b55: enables, IEA; IBA; ISA PMID:14611657
- Or8b56: enables, IEA; IBA; ISA PMID:14611657
- Or8b57: enables, IEA; IBA; ISA PMID:14611657
- Or8b8: enables, IEA; IBA; ISA PMID:14611657
- Or8b9: enables, IEA; IBA; ISA PMID:14611657
- Or8c10: enables, IEA; IBA; ISA PMID:14611657
- Or8c11: enables, IEA; IBA; ISA PMID:14611657
- Or8c13: enables, IEA; IBA; ISA PMID:14611657
- Or8c15: enables, IEA; IBA; ISA PMID:14611657
- Or8c16: enables, IEA; IBA; ISA PMID:14611657
- Or8c17: enables, IEA; IBA; ISA PMID:14611657
- Or8c20: enables, IEA; IBA; ISA PMID:14611657
- Or8c8: enables, IEA; IBA; ISA PMID:14611657
- Or8c9: enables, IEA; IBA; ISA PMID:14611657
- Or8d1: enables, IEA; IBA; ISA PMID:14611657
- Or8d1b: enables, IEA; IBA; ISA PMID:14611657
- Or8d2: enables, IEA; IBA; ISA PMID:14611657
- Or8d23: enables, IEA; IBA; ISO PMID:14611657
- Or8d2b: enables, IEA; IBA; ISA PMID:14611657
- Or8d4: enables, IEA; IBA; ISA PMID:14611657
- Or8d6: enables, IEA; IBA; ISA PMID:14611657
- Or8g17: enables, IEA; IBA; ISA PMID:14611657
- Or8g19: enables, IEA; IBA; ISA PMID:14611657
- Or8g2: enables, IEA; IBA; ISA PMID:14611657
- Or8g20: enables, IEA; IBA; ISA PMID:14611657
- Or8g21: enables, IEA; IBA; ISA PMID:14611657
- Or8g23: enables, IEA; IBA; ISA PMID:14611657
- Or8g24: enables, IEA; IBA; ISA PMID:14611657
- Or8g26: enables, IEA; IBA; ISA PMID:14611657
- Or8g27: enables, IEA; IBA; ISA PMID:14611657
- Or8g28: enables, IEA; IBA; ISA PMID:14611657
- Or8g2b: enables, IEA; IBA; ISA PMID:14611657
- Or8g30: enables, IEA; IBA; ISA PMID:14611657
- Or8g32: enables, IEA; IBA; ISA PMID:14611657
- Or8g33: enables, IEA; IBA; ISA PMID:14611657
- Or8g34: enables, IEA; IBA; ISA PMID:14611657
- Or8g35: enables, IEA; IBA; ISA PMID:14611657
- Or8g36: enables, IEA; IBA; ISA PMID:14611657
- Or8g37: enables, IEA; IBA; ISA PMID:14611657
- Or8g4: enables, IEA; IBA; ISA PMID:14611657
- Or8g50: enables, IEA; IBA; ISA PMID:14611657
- Or8g51: enables, IEA; IBA; ISA PMID:14611657
- Or8g52: enables, IEA; IBA; ISA PMID:14611657
- Or8g53: enables, IEA; IBA; ISA PMID:14611657
- Or8g54: enables, IEA; IBA; ISA PMID:14611657
- Or8g55: enables, IEA; IBA; ISA PMID:14611657
- Or8h10: enables, IEA; IBA; ISA PMID:14611657
- Or8h7: enables, IEA; IBA; ISA PMID:14611657
- Or8h8: enables, IEA; IBA; ISA PMID:14611657
- Or8h9: enables, IEA; IBA; ISA PMID:14611657
- Or8i2: enables, IEA; IBA; ISA PMID:14611657
- Or8j3: enables, IEA; IBA; ISA PMID:14611657
- Or8j3b: enables, IEA; IBA; ISA PMID:14611657
- Or8j3c: enables, IEA; IBA; ISA PMID:14611657
- Or8k1: enables, IEA; IBA; ISA PMID:14611657
- Or8k16: enables, IEA; IBA; ISA PMID:14611657
- Or8k17: enables, IEA; ISA PMID:14611657
- Or8k18: enables, IEA; IBA; ISA PMID:14611657
- Or8k20: enables, IEA; IBA; ISA PMID:14611657
- Or8k22: enables, IEA; IBA; ISA PMID:14611657
- Or8k23: enables, IEA; IBA; ISA PMID:14611657
- Or8k24: enables, IEA; IBA; ISA PMID:14611657
- Or8k25: enables, IEA; IBA; ISA PMID:14611657
- Or8k27: enables, IEA; IBA; ISA PMID:14611657
- Or8k28: enables, IEA; IBA; ISA PMID:14611657
- Or8k3: enables, IEA; IBA; ISA PMID:14611657
- Or8k30: enables, IEA; IBA; ISA PMID:14611657
- Or8k32: enables, IEA; IBA; ISA PMID:14611657
- Or8k33: enables, IEA; IBA; ISA PMID:14611657
- Or8k35: enables, IEA; IBA; ISA PMID:14611657
- Or8k37: enables, IEA; IBA; ISA PMID:14611657
- Or8k38: enables, IEA; IBA; ISA PMID:14611657
- Or8k39: enables, IEA; IBA; ISA PMID:14611657
- Or8k3b: enables, IEA; IBA; ISA PMID:14611657
- Or8k40: enables, IEA; IBA; ISA PMID:14611657
- Or8k41: enables, IEA; IBA; ISA PMID:14611657
- Or8k53: enables, IEA; IBA; ISA PMID:14611657
- Or8s10: enables, IEA; ISA PMID:14611657
- Or8s16: enables, IEA; IBA; ISA PMID:14611657
- Or8s2: enables, IEA; IBA; ISA PMID:14611657
- Or8s5: enables, IEA; ISA PMID:14611657
- Or8s8: enables, IEA; IBA; ISA PMID:14611657
- Or8u10: enables, IEA; IBA; ISA PMID:14611657
- Or8u8: enables, IEA; IBA; ISA PMID:14611657
- Or8u9: enables, IEA; IBA; ISA PMID:14611657
- Or8w1: enables, IEA; IBA; ISA PMID:14611657
- Or9a2: enables, IEA; ISA PMID:14611657
- Or9a4: enables, IEA; ISA PMID:14611657
- Or9a7: enables, IEA; ISA PMID:14611657
- Or9e1: enables, IEA; IBA; ISA PMID:14611657
- Or9g19: enables, IEA; IBA; ISA PMID:14611657
- Or9g20: enables, IEA; ISA PMID:14611657
- Or9g3: enables, IEA; IBA; ISA PMID:14611657
- Or9g4: enables, IEA; IBA; ISA PMID:14611657
- Or9g4b: enables, IEA; IBA; ISA PMID:14611657
- Or9g8: enables, IEA; IBA; ISA PMID:14611657
- Or9i1: enables, IEA; IBA; ISA PMID:14611657
- Or9i14: enables, IEA; IBA; ISA PMID:14611657
- Or9i16: enables, IEA; IBA; ISA PMID:14611657
- Or9i1b: enables, IEA; IBA; ISA PMID:14611657
- Or9i2: enables, IEA; IBA; ISA PMID:14611657
- Or9k2: enables, IEA; IBA; ISA PMID:14611657
- Or9k2b: enables, IEA; IBA; ISA PMID:14611657
- Or9k7: enables, IEA; IBA; ISA PMID:14611657
- Or9m1: enables, IEA; IBA; ISA PMID:14611657
- Or9m1b: enables, IEA; IBA; ISA PMID:14611657
- Or9m2: enables, IEA; IBA; ISA PMID:14611657
- Or9q1: enables, IEA; IBA; ISA PMID:14611657
- Or9q2: enables, IEA; IBA; ISA PMID:14611657
- Or9r3: enables, IEA; IBA; ISA PMID:14611657
- Or9r7: enables, IEA; IBA; ISA PMID:14611657
- Or9s13: enables, IEA; IBA; ISA PMID:14611657
- Or9s14: enables, IEA; IBA; ISA PMID:14611657
- Or9s15: enables, IEA; IBA; ISA PMID:14611657
- Or9s18: enables, IEA; IBA; ISA PMID:14611657
- Or9s23: enables, IEA; IBA; ISA PMID:14611657
- Or9s27: enables, IEA; IBA; ISA PMID:14611657

Genes annotated directly: enables, IEA; IBA (84):
Or2a14, Or51p1, Or10ak11, Or8c18, Or4a74, Or2d2b, Or5d20, Or8h6, Or10w3, Or4a39, Or1x6, Or10ak7, Or10ak8, Or2h1, Or4a15, Or7a42, Or14p1, Or10ak9, Or2h1b, Or4a77, Or2w1, Or4a75, Or2t35, Or52b4i, Or4c99,
Or10h5, Or4a78, Or7a39, Or8b47, Or8g18, Or4a81, Or10ak13, Or52z15, Or2d3, Or1e31, Or2h2c, Or4p21, Or1l4b, Or13p3, Or10ac1, Or4a47, Or12d15, Or6c5b, Or10ak16, Or4a76, Or4a71, Or4a73, Or10ak14, Or2d3c, Or13p10,
Or5m11, Or13ae2, Or52e19, Or7g23, Or2d3b, Or4a2, Or2w1b, Or4c119, Or5m13, Or5bs2, Or8k21, Or4a80, Or7r1, Or4f14c, Or56a41, Or12e14, Or10ag58, Or6c204, Or13p4, Or5bb12, Or13p5, Or4a70, Or4a79, Or10j2, Or1p1c,
Or5k8, Or4s2, Or10ag54, Or4p4, Or4a72, Or4a69, Or6c7, Or4a68, Or5a21

Genes annotated directly: enables, IBA (9):
- Gm7609 (predicted pseudogene 7609)
- Gm52955
- Vmn2r3
- Vmn2r1
- Vmn2r2
- Vmn2r5
- Vmn2r6
- Vmn2r7
- Vmn2r4

Further genes annotated to more specific terms (6):
Vmn2r120, Vmn2r26, Vmn2r65, Vmn2r81, Vmn2r82, Vmn2r83

GO term: olfactory receptor activity
Combining with an odorant and transmitting the signal from one side of the membrane to the other to initiate a change in cell activity in response to detection of smell.
Identifier: GO:0004984
Synonyms: odorant receptor activity
Parent terms: is a transmembrane signaling receptor activity
Child terms with annotated genes: G protein-coupled olfactory receptor activity (17)
